positive regulation of cell proliferation (GO:0008284)
Caenorhabditis elegans, WormEnrichr library GO Biological Process AutoRIF

Set type: genes linked to the term through PubMed papers that mention both

Genes (13):
- apr-1 (Adenomatous polyposis coli protein;Adenomatous polyposis coli protein-related protein 1)
- cdc-25.1 (M-phase inducer phosphatase cdc-25.1)
- dsh-2 (DiSHevelled related)
- gap-1 (C2 domain-containing protein;GTPase Activating Protein family;Ras GTPase-activating protein gap-1)
- let-23 (Receptor tyrosine-protein kinase let-23;receptor protein-tyrosine kinase)
- lin-1 (ETS domain-containing protein)
- lin-23 (F-box domain-containing protein;F-box/WD repeat-containing protein lin-23)
- lin-3 (EGF-like domain-containing protein;Protein lin-3)
- mig-5 (Segment polarity protein dishevelled homolog mig-5)
- sur-2 (Mediator of RNA polymerase II transcription subunit 23)
- sys-1 (Beta-catenin homolog sys-1)
- wrm-1 (Armadillo repeat-containing protein wrm-1)
- zyg-1 (putative serine/threonine-protein kinase zyg-1)
